Lung abscess
Homo sapiens, Human Phenotype Ontology gene annotations

A circumscribed area of pus or necrotic debris in lung parenchyma, which leads to a cavity, and after formation of bronchopulmonary fistula, can manifest as an air-fluid level inside the cavity.

Identifier: HP:0025044
Synonyms: Pulmonary abscess
Parent terms: is a Respiratory tract infection; is a Abscess

Genes with this phenotype in their diseases (3):
- NCF2 (neutrophil cytosolic factor 2): granulomatous disease, chronic, autosomal recessive, cytochrome b-positive, type 2 (OMIM:233710, 1/7)
- B2M (beta-2-microglobulin): hypoproteinemia, hypercatabolic (OMIM:241600, 1/2)
- NHEJ1 (non-homologous end joining factor 1): Cernunnos-XLF deficiency (OMIM:611291, 2/2)
